# ocular motor apraxia, Cogan type

Organism: Caenorhabditis elegans
Source: Alliance of Genome Resources disease annotations
Evidence codes: IEA electronic annotation

An eye disease that is characterized by defective or absent horizontal voluntary eye movements, and defective or absent horizontal ocular attraction movements.

Associated genes (1):
- C27B7.7 (Ig-like and fibronectin type-III domain-containing protein C27B7.7): implicated via orthology, IEA based on dscaml1 (Dre)

Identifier: DOID:0080849
Synonyms: Cogan's syndrome, type 2; COMA; congenital oculomotor apraxia; congenital saccade initiation failure; Ocular Motor Apraxia; Oculomotor Apraxia, Cogan Type
Parent terms: is a apraxia; is a Cogan syndrome
